# peptide antigen stabilization (GO:0050823)

Organism: Homo sapiens
Source: miEAA, GO Annotations indirect mature

microRNAs (41):
hsa-miR-515-5p, hsa-miR-4297, hsa-miR-6837-5p, hsa-miR-100-5p, hsa-miR-519d-5p, hsa-miR-18a-3p, hsa-miR-5581-5p, hsa-miR-328-3p, hsa-miR-1292-3p, hsa-miR-324-3p, hsa-miR-4685-5p, hsa-miR-4778-3p, hsa-miR-5690, hsa-miR-31-5p, hsa-miR-3152-5p, hsa-miR-7-5p, hsa-miR-4668-5p, hsa-miR-3167, hsa-miR-1248, hsa-miR-4537, hsa-miR-4740-3p, hsa-miR-338-3p, hsa-miR-561-3p, hsa-miR-876-5p, hsa-miR-597-3p,
hsa-miR-744-5p, hsa-miR-4327, hsa-miR-1291, hsa-miR-4774-3p, hsa-miR-5586-5p, hsa-miR-646, hsa-miR-1246, hsa-miR-4530, hsa-miR-6851-3p, hsa-miR-6775-3p, hsa-miR-1298-5p, hsa-miR-129-5p, hsa-miR-519e-5p, hsa-miR-1290, hsa-miR-6499-3p, hsa-miR-30a-5p
